Organism: Homo sapiens
Source: Harmonizome dataset GO Cellular Component Annotations 2025
Set type: cellular component
Association: gene-cellular component associations from curated gene annotations
Measurement: association by literature curation

Genes (195):
AKNA, ARHGEF2, ARL3, AURKA, AURKB, AURKC, BAG2, BCL2L11, BEX4, BIRC5, BOD1, CALM1, CALM2, CALM3, CAMSAP1, CAPN6, CASP1, CCDC57, CCDC66, CCT2, CCT3, CCT4, CCT5, CCT6A, CCT7,
CCT8, CDK1, CDK2AP2, CDK5, CDK5RAP2, CDK5RAP3, CENPE, CEP57, CLASP1, CLASP2, CLIP1, CRHBP, CSNK1D, DCDC2, DCDC2B, DCDC2C, DCTN1, DISC1, DLG1, DNM1, DNM1L, DNM2, DNM3, DPP9, DPYSL2,
DRC4, DYNC1H1, DYNC1I2, DYNC1LI1, DYNC2H1, DYRK1A, EFHC2, EML1, EML3, EML4, FAM110A, FAM161A, FGF13, FHDC1, FSD1, GAS2L1, GAS2L2, HAUS8, HDAC6, IQGAP1, IQGAP2, KATNAL1, KATNAL2, KATNB1, KCNAB2,
KIF11, KIF12, KIF13A, KIF13B, KIF14, KIF15, KIF16B, KIF17, KIF19, KIF1A, KIF1B, KIF1C, KIF20A, KIF20B, KIF21A, KIF21B, KIF22, KIF23, KIF24, KIF25, KIF27, KIF2A, KIF2B, KIF2C, KIF3A,
KIF3B, KIF3C, KIF4A, KIF5A, KIF5B, KIF5C, KIF6, KIF7, KIF9, KIFAP3, KIFC1, KIFC2, LRPPRC, MACF1, MAP1B, MAP1S, MAP2K2, MAP3K11, MAP4, MAP6, MAP6D1, MAP7D2, MAPRE1, MAPT, MATCAP1,
MED12, MEFV, METAP1, MID2, MPG, MTA1, MTCL1, MTCL2, MX1, MX2, NDRG1, NPPC, NUMA1, PARP4, PLK1, POLG2, PRC1, PROC, PSRC1, PYCARD, RADIL, RMDN1, RMDN2, RMDN3, SARM1,
SEPTIN9, SHTN1, SIRT2, SKA1, SKA2, SKA3, SPEF1, SYBU, SYNJ1, TBCC, TBCD, TBCE, TCP1, TCP11L1, TOGARAM1, TPPP, TPPP2, TPPP3, TRIM54, TRIM55, TRIM63, TTL, TTLL1, TUBA1A, TUBA1B,
TUBA1C, TUBA3C, TUBA3D, TUBA3E, TUBA4A, TUBA8, TUBAL3, TUBB, TUBB2A, TUBB2B, TUBB3, TUBB4A, TUBB4B, TUBB6, TUBB8, TUBB8B, TUBD1, TUBE1, TUBG2, ZNF804A

Set: microtubule
Any of the long, generally straight, hollow tubes of internal diameter 12-15 nm and external diameter 24 nm found in a wide variety of eukaryotic cells; each consists (usually) of 13 protofilaments of polymeric tubulin, staggered in such a manner that the tubulin monomers are arranged in a helical pattern on the microtubular surface, and with the alpha/beta axes of the tubulin subunits parallel to the long axis of the tubule; exist in equilibrium with pool of tubulin monomers and can be rapidly assembled or disassembled in response to physiological stimuli; concerned with force generation, e.g. in the spindle. (Gene Ontology, GO_0005874)
Link: http://amigo.geneontology.org/amigo/term/GO:0005874
